Organism: Homo sapiens
Source: Harmonizome dataset TargetScan Predicted Nonconserved microRNA Targets
Set type: microRNA
Association: target gene-microRNA associations predicted using nonconserved miRNA seed sequences
Measurement: association by computational motif search

Genes (213):
SYNE3, MTMR6, RBM14, MCOLN2, REG1A, SAXO6, ZNF443, ZNF799, ZNF44, AKR7A2, RNF103-CHMP3, HPS3, TMBIM1, CHMP3, POLR1D, NEK2, FLOT1, ITGB1BP2, CBX1, CETN1, PRAMEF11, PRAMEF9, ATP11C, RAD51B, PRAMEF15,
SEC23B, KCTD9, ST6GALNAC1, PRAMEF4, PLEKHB2, ZNF704, SCRN3, TTLL7, OR52D1, SPICE1, BRIP1, GPRASP3, PRAMEF5, ITGB3BP, ZNF398, YJU2, ELAPOR2, SLCO1C1, ENTPD1, TRPS1, SKA2, CLOCK, IL24, TRIM8, PRRT3,
IMMT, XPO5, CLEC16A, RIT1, B3GNT2, CCSAP, ZKSCAN3, MAP2K6, XPO1, NPRL2, IL33R, HADHA, YPEL5, ANLN, PEX3, PHLDA1, DCX, INTS6L, MLEC, MED9, CTCFL, CUL2, GAPVD1, PDP1, ICA1,
LRRC58, TRIM38, FAM90A7, MTRF1L, ATXN7L1, RFTN2, RPL41, CHST4, SIX1, PNMA8B, CNOT4, ZNF304, FCRLA, PNPO, ARHGAP19, TM2D3, ZFTRAF1, NCOA5, RAB3GAP2, IP6K1, ACP3, FPGS, SLC23A3, C16orf82, SLC5A8,
LINC02693, NAA50, TNFRSF10B, PARVA, ENO1, CLDN7, BTC, RPP30, SACK1C, EPB41L4A, LUC7L2, MRPS14, TEC, OCRL, ATG14, ZNF711, HIP1, GUCY1A1, WBP2NL, MTFR1L, USP44, ACSS1, TIMP3, CD80, KAT2B,
SRPK2, CDKL4, ZNF441, C11orf91, NUP133, L3HYPDH, UCP3, PREPL, GSTA4, FOXL2NB, TMEM237, PAQR3, AMD1, TBC1D4, CDY1, CDY1B, TTC19, HPS1, PAPOLA, PLEKHG5, GSDME, POU2F3, GABRG1, TYK2, SIRPB2,
ZHX1, NIPSNAP2, PPFIBP2, SCAND3, SGPP1, IFT80, MMUT, DENND10, RSBN1, SIRT1, CCDC43, ING3, JPH3, CLCN5, HMGXB4, ENTPD4, PIAS3, BCAS2, ADRB1, IMPA1, LAPTM4B, FGF11, PID1, NKIRAS1, RAB27B,
DMRTC1, C1GALT1, CNGB1, PTCHD1, TIMM10B, TMEM167A, ETV5, BCL2, TLR2, MOSPD1, OSGIN2, CHID1, SLC9B1, PNPT1, CACNA1B, TNKS, DMRTC1B, UBQLN2, GPRIN1, SEC22A, CBLN3, FBXO34, FKBP4, MRPL45, FIGNL1,
ANKRD22, POLI, FKBP5, IFI44, CTSO, NUDT11, ATL2, DTHD1, TRMT13, TUFM, RFC1, AARS2, LOC100130357

Gene list: hsa-miR-4305
Link: http://www.targetscan.org/cgi-bin/targetscan/vert_70/targetscan.cgi?mirg=hsa-miR-4305
